# Olfactory receptors, family 14 (OR14)

Organism: Homo sapiens
Source: HGNC gene groups

Members (7):
- OR14A2 (olfactory receptor family 14 subfamily A member 2)
- OR14I1 (olfactory receptor family 14 subfamily I member 1)
- OR14K1 (olfactory receptor family 14 subfamily K member 1)
- OR14J1 (olfactory receptor family 14 subfamily J member 1)
- OR14C36 (olfactory receptor family 14 subfamily C member 36)
- OR14A16 (olfactory receptor family 14 subfamily A member 16)
- OR14L1 (olfactory receptor family 14 subfamily L member 1)

Identifier: HGNC group 163
Parent terms: subgroup of Olfactory receptors (OR)
